# positive regulation of translation (GO:0045727)

Organism: Caenorhabditis elegans
Source: WormEnrichr library GO Biological Process AutoRIF Predicted zscore
Set type: genes predicted for the term from their co-expression with genes already linked to it

Genes (200):
abi-1 acs-13 act-2 air-1 aka-1 apx-1 bath-41 C01G8.1 C04B4.2 C05C10.5 C27C12.3 C27D9.1 C42C1.8 C50B6.3 C50E3.5 cbd-1 ccz-1 cdc-25.1 cdc-48.1 cey-3 cgh-1 cpb-3 cpg-1 cpna-3 cyb-2.1
cyb-2.2 dab-1 daf-18 daz-1 deps-1 dnj-5 dvc-1 edc-3 egg-3 ekl-5 ent-5 era-1 F02E8.4 F07H5.10 F08F3.6 F11A10.5 F14D7.2 F14H3.5 F18A1.7 F23D12.2 F26G5.1 F31B9.3 F31F6.2 F32D1.7 F35C11.5
F35G2.1 F41G3.6 F47D12.9 F48A11.4 F54D10.5 F55A11.7 F55A12.5 F56C9.3 F58B3.6 fbxa-170 fbxa-215 fsn-1 gex-5 gla-3 gld-3 gld-4 gldi-5 gln-6 glp-1 gls-1 gon-14 gpd-1 gras-1 gyg-2 hop-1
hrdl-1 hrpk-1 hxk-1 ifet-1 ima-2 ing-3 inx-14 inx-22 K09E3.7 kin-4 lag-1 larp-5 lat-1 let-92 M01E5.3 maco-1 marc-3 mbk-2 meg-1 meg-2 meg-3 meg-4 mei-1 mel-26 memi-3
mes-1 mex-1 mex-5 mex-6 mig-5 mina-1 mip-2 mom-2 mrp-4 neg-1 npp-7 num-1 oma-2 ooc-3 oops-1 orc-1 pak-2 pal-1 pdp-1 pgap-1 pgm-3 picc-1 pie-1 pigc-1 plin-1
plk-1 pos-1 pph-4.2 pqn-59 prom-1 ptr-2 puf-11 puf-5 puf-6 puf-7 pup-2 pzf-1 R02F2.4 R04D3.3 R05H10.3 rcor-1 rde-3 rml-1 rnp-8 rpt-1 samp-1 sel-11 set-14 sip-1 skr-17
slfl-5 snpc-1.2 spn-4 sqv-5 sqv-7 srdf-3 sumv-1 sun-1 sup-17 supr-1 sur-2 szy-4 T09B9.1 T11G6.5 T12G3.6 T13F2.6 T22D1.5 tag-266 tbc-20 tbp-1 tbx-36 tdc-1 tmem-39 trcs-1 trcs-2
uba-1 ucp-4 usip-1 usp-46 vps-39 W03C9.2 W05F2.3 W06B4.1 wago-1 wdr-20 wdr-4 wdr-5.3 wee-1.3 xnd-1 Y18D10A.11 Y50D4C.6 Y73B6BL.23 ZC53.1 zer-1 zif-1 zipt-11 ZK616.5 ZK829.9 ztf-8 zyg-11
